Organism: Xenopus laevis
Source: Gene Ontology annotations
Aspect: molecular function
Evidence codes: ISS sequence or structural similarity

Genes annotated directly (2):
- ddx21.S (DEAD-box helicase 21 S homeolog): enables, ISS
- ddx21.L (DEAD-box helicase 21 L homeolog): enables, ISS

GO term: 7SK snRNA binding
Binding to a 7SK small nuclear RNA (7SK snRNA).
Identifier: GO:0097322
Synonyms: 7SK small nuclear RNA binding
Parent terms: is a snRNA binding
